# O-acyl-L-carnitine transmembrane transport

Organism: Bos taurus
Source: Gene Ontology annotations
Aspect: biological process
Evidence codes: IEA electronic annotation; ISS sequence or structural similarity

The process in which O-acyl-L-carnitine is transported across a membrane.

Genes annotated directly (1):
- SLC22A1 (solute carrier family 22 member 1): involved in, ISS; IEA

Shown not to apply (1):
- SLC25A29 (solute carrier family 25 member 29): involved in, ISS

Identifier: GO:1902616
Synonyms: O-acylcarnitine transmembrane transport
Parent terms: is a quaternary ammonium group transport; is a transmembrane transport
